Organism: Mus musculus
Source: miEAA, SM2miR mature

microRNAs (1):
mmu-miR-378a-3p

microRNA set: Fisetin
